Organism: Homo sapiens
Source: DSigDB
Evidence: kinase inhibitor profiling, RBC panel

Targets (1):
- CSNK2A1 (casein kinase 2 alpha 1): 13.11% of control activity at 0.5uM

Compound: Casein Kinase II Inhibitor III, TBCA
